multidendritic neuron precursor cell
Drosophila melanogaster, Alliance of Genome Resources curated wild-type expression

A precursor cell that differentiates into a sensory neuron with multiple dendrites (Bodmer and Jan, 1987).

Identifier: FBbt:00005210
Parent terms: is a peripheral sensory precursor cell
Child terms with annotated genes: bipolar dendrite neuron precursor cell (2)

Genes expressed here (3):
- gcm (glial cells missing): (embryonic stage 12, transcript expression) PMID:11973271
- l(2)A1-2-12 (lethal (2) A1-2-12): (embryonic stage 13, in situ reporter) PMID:28305845; (embryonic stage 14, in situ reporter) PMID:28305845; 5 more
- nub (nubbin): (embryonic stage 12, transcript expression) PMID:11973271

Further genes annotated to more specific terms (1):
- pdm2 (POU domain protein 2)
